# polyamine metabolic process

Organism: Sus scrofa
Source: Gene Ontology annotations
Aspect: biological process
Evidence codes: IEA electronic annotation

The chemical reactions and pathways involving polyamines, any organic compound containing two or more amino groups.

Genes annotated directly: involved in, IEA (5):
- SAT2 (spermidine/spermine N1-acetyltransferase family member 2)
- SAT1 (spermidine/spermine N1-acetyltransferase 1)
- SRM (spermidine synthase)
- SMS (spermine synthase)
- ODC1 (ornithine decarboxylase 1)

Further genes annotated to more specific terms (9):
DHPS, SMOX, A0A8W4FIZ9, AMD1, PAOX, AZIN2, AZIN1, AOC1, LOC100520618

Identifier: GO:0006595
Synonyms: polyamine metabolism
Parent terms: is a biogenic amine metabolic process
Child terms with annotated genes: polyamine biosynthetic process (10); polyamine catabolic process (3); spermine metabolic process (5); spermidine metabolic process (5); putrescine metabolic process (5)
